microRNA set: AC073283.7
Species: Homo sapiens
Database: miEAA, NPInter mature

microRNAs (1):
- hsa-miR-106a-3p
